1 NA-PP1 (PP1 Analog)
Homo sapiens, DSigDB

Evidence: kinase inhibitor profiling, MRC panel

Targets (6):
- PRKD1 (protein kinase D1): 8.0% of control activity at 10.00uM
- CSNK1D (casein kinase 1 delta): 4.0% of control activity at 10.00uM
- SRC (SRC proto-oncogene, non-receptor tyrosine kinase): 3.0% of control activity at 10.00uM
- STK3 (serine/threonine kinase 3): 10.0% of control activity at 10.00uM
- LCK (LCK proto-oncogene, Src family tyrosine kinase): 6.0% of control activity at 10.00uM
- CSK (C-terminal Src kinase): 5.0% of control activity at 10.00uM
